Organism: Bos taurus
Source: Gene Ontology annotations
Aspect: molecular function
Evidence codes: IBA biological aspect of ancestor; IDA direct assay; IEA electronic annotation

Genes annotated directly (1):
- CMAS (cytidine monophosphate N-acetylneuraminic acid synthetase): enables, IDA PMID:8381411; IEA; IBA

GO term: N-acylneuraminate cytidylyltransferase activity
Catalysis of the reaction: CTP + N-acylneuraminate = diphosphate + CMP-N-acylneuraminate.
Identifier: GO:0008781
Synonyms: CTP:N-acylneuraminate cytidylyltransferase activity
Parent terms: is a cytidylyltransferase activity
